# protein decrotonylase activity

Organism: Xenopus tropicalis
Source: Gene Ontology annotations
Aspect: molecular function
Evidence codes: IEA electronic annotation; ISS sequence or structural similarity

Catalysis of the reaction: H2O + N6-(2E)-butenoyl-L-lysyl-[protein] = (2E)-2-butenoate + L-lysyl-[protein].

Genes annotated directly (2):
- hdac3 (histone deacetylase 3): enables, ISS; IEA
- hdac8 (histone deacetylase 8): enables, IEA

Identifier: GO:0160008
Parent terms: is a hydrolase activity, acting on carbon-nitrogen (but not peptide) bonds, in linear amides
Child terms with annotated genes: histone decrotonylase activity (2)
